Transcription factor: INTS11 (integrator complex subunit 11)
Organism: Homo sapiens
Source: TFLink, small- and large-scale evidence (part 2 of 5)

Targets, continued:
CTH, CTHRC1, CTIF, CTLA4, CTNNA1, CTNNA2, CTNNAL1, CTNNB1, CTNNBIP1, CTNNBL1, CTNND1, CTNND2, CTNS, CTPS1, CTPS2, CTR9, CTRB1, CTRB2, CTRC, CTSA, CTSB, CTSC, CTSD, CTSF, CTSG,
CTSH, CTSK, CTSL, CTSO, CTSS, CTSV, CTSW, CTSZ, CTTN, CTTNBP2, CTTNBP2NL, CTU1, CTU2, CTXN1, CTXN2, CUEDC1, CUEDC2, CUL1, CUL2, CUL3, CUL4A, CUL4B, CUL5, CUL7, CUL9,
CUTA, CUTC, CUX1, CUX2, CUZD1, CWC15, CWC22, CWC25, CWC27, CWF19L1, CWF19L2, CWH43, CX3CL1, CXADR, CXCL1, CXCL12, CXCL14, CXCL16, CXCL2, CXCL3, CXCL6, CXCL8, CXCR2, CXCR4, CXorf38,
CXorf58, CXXC1, CXXC4, CXXC5, CYB561, CYB561A3, CYB561D1, CYB561D2, CYB5A, CYB5B, CYB5D1, CYB5D2, CYB5R1, CYB5R2, CYB5R3, CYB5R4, CYB5R5, CYBA, CYBC1, CYBRD1, CYC1, CYCS, CYFIP1, CYFIP2, CYGB,
CYLD, CYP11A1, CYP11B1, CYP11B2, CYP17A1, CYP19A1, CYP1A1, CYP1B1, CYP20A1, CYP21A2, CYP24A1, CYP26A1, CYP26B1, CYP26C1, CYP27A1, CYP27B1, CYP27C1, CYP2A6, CYP2A7, CYP2D6, CYP2D7, CYP2E1, CYP2F1, CYP2J2, CYP2R1,
CYP2S1, CYP2U1, CYP2W1, CYP39A1, CYP3A4, CYP3A5, CYP46A1, CYP4A11, CYP4F11, CYP4F12, CYP4F2, CYP4F22, CYP4F3, CYP4F8, CYP4V2, CYP4Z1, CYP51A1, CYP7B1, CYREN, CYRIA, CYRIB, CYS1, CYSLTR1, CYSRT1, CYSTM1,
CYTH1, CYTH2, CYTH3, CYTH4, CYTIP, CYTL1, CYYR1, CZIB, D2HGDH, DAAM1, DAAM2, DAB1, DAB2, DAB2IP, DACH1, DACT1, DACT2, DACT3, DAD1, DAG1, DAGLA, DAGLB, DALRD3, DAND5, DAO,
DAP, DAP3, DAPK1, DAPK2, DAPK3, DAPL1, DAPP1, DARS1, DARS2, DAW1, DAXX, DAZAP1, DAZAP2, DAZL, DBF4, DBF4B, DBH, DBI, DBN1, DBNDD1, DBNDD2, DBNL, DBP, DBR1, DBT,
DBX1, DBX2, DCAF1, DCAF10, DCAF11, DCAF12, DCAF12L2, DCAF13, DCAF15, DCAF16, DCAF17, DCAF4, DCAF5, DCAF6, DCAF7, DCAF8, DCAF8L2, DCAKD, DCBLD1, DCBLD2, DCDC2, DCDC2C, DCHS1, DCHS2, DCK,
DCLK1, DCLK2, DCLK3, DCLRE1A, DCLRE1B, DCLRE1C, DCP1A, DCP1B, DCP2, DCPH1, DCPS, DCST1, DCST2, DCTD, DCTN1, DCTN2, DCTN3, DCTN4, DCTN5, DCTN6, DCTPP1, DCUN1D1, DCUN1D2, DCUN1D3, DCUN1D4,
DCUN1D5, DCXR, DDA1, DDAH1, DDAH2, DDB1, DDB2, DDC, DDHD1, DDHD2, DDI2, DDIAS, DDIT3, DDIT4, DDIT4L, DDN, DDOST, DDR1, DDR2, DDRGK1, DDT, DDX1, DDX10, DDX11, DDX17,
DDX18, DDX19A, DDX19B, DDX20, DDX21, DDX23, DDX24, DDX25, DDX27, DDX28, DDX31, DDX39A, DDX39B, DDX3X, DDX4, DDX41, DDX42, DDX43, DDX46, DDX47, DDX49, DDX5, DDX50, DDX51, DDX52,
DDX54, DDX55, DDX56, DDX59, DDX6, DDX60, DDX60L, DEAF1, DECR1, DECR2, DEDD, DEDD2, DEF6, DEF8, DEFB121, DEGS1, DEGS2, DEK, DELE1, DEMA1, DENND10, DENND11, DENND1A, DENND1B, DENND1C,
DENND2A, DENND2B, DENND2C, DENND2D, DENND3, DENND4A, DENND4B, DENND4C, DENND5A, DENND5B, DENND6A, DENND6B, DENR, DEPDC1, DEPDC1B, DEPDC4, DEPDC5, DEPDC7, DEPP1, DERA, DERL1, DERL2, DERL3, DERPC, DES,
DESI1, DESI2, DET1, DEUP1, DEXI, DFFA, DFFB, DGAT1, DGAT2, DGCR2, DGCR6L, DGCR8, DGKA, DGKB, DGKD, DGKE, DGKG, DGKH, DGKI, DGKK, DGKQ, DGKZ, DGLUCY, DGUOK, DHCR24,
DHCR7, DHDDS, DHDH, DHFR, DHFR2, DHH, DHODH, DHPS, DHRS1, DHRS11, DHRS12, DHRS13, DHRS2, DHRS3, DHRS4, DHRS4L2, DHRS7, DHRS7B, DHRS7C, DHRS9, DHRSX, DHTKD1, DHX15, DHX16, DHX29,
DHX30, DHX32, DHX33, DHX34, DHX35, DHX36, DHX37, DHX38, DHX40, DHX57, DHX58, DHX8, DHX9, DIABLO, DIAPH1, DIAPH2, DIAPH3, DICER1, DIDO1, DIMT1, DIO2, DIO3, DIP2A, DIP2B, DIP2C,
DIPK1A, DIPK1B, DIPK2A, DIPK2B, DIRAS1, DIRAS2, DIRAS3, DIS3, DIS3L, DIS3L2, DISC1, DISP1, DISP2, DISP3, DIXDC1, DKC1, DKK1, DKK2, DKK3, DKKL1, DLAT, DLC1, DLD, DLEC1, DLEU1,
DLEU7, DLG1, DLG2, DLG3, DLG4, DLG5, DLGAP1, DLGAP3, DLGAP4, DLGAP5, DLK1, DLK2, DLL1, DLL3, DLL4, DLST, DLX1, DLX2, DLX3, DLX4, DLX5, DLX6, DMAC2, DMAC2L, DMAP1,
DMBT1, DMBX1, DMC1, DMD, DMGDH, DMKN, DMPK, DMRT1, DMRT2, DMRT3, DMRTA1, DMRTA2, DMRTB1, DMRTC2, DMTF1, DMTN, DMWD, DMXL1, DMXL2, DNA2, DNAAF1, DNAAF10, DNAAF11, DNAAF19, DNAAF3,
DNAAF4, DNAAF5, DNAAF6, DNAAF8, DNAAF9, DNAH1, DNAH10, DNAH11, DNAH14, DNAH17, DNAH2, DNAH3, DNAH5, DNAH6, DNAH7, DNAH8, DNAI1, DNAI2, DNAI4, DNAI7, DNAJA1, DNAJA2, DNAJA3, DNAJA4, DNAJB1,
DNAJB11, DNAJB12, DNAJB13, DNAJB14, DNAJB2, DNAJB4, DNAJB5, DNAJB6, DNAJB9, DNAJC1, DNAJC10, DNAJC11, DNAJC12, DNAJC13, DNAJC14, DNAJC16, DNAJC17, DNAJC18, DNAJC19, DNAJC2, DNAJC21, DNAJC22, DNAJC24, DNAJC25, DNAJC25-GNG10,
DNAJC27, DNAJC28, DNAJC3, DNAJC30, DNAJC4, DNAJC5, DNAJC5B, DNAJC5G, DNAJC6, DNAJC7, DNAJC8, DNAJC9, DNAL1, DNAL4, DNALI1, DNASE1, DNASE1L1, DNASE1L2, DNASE1L3, DNASE2, DND1, DNER, DNHD1, DNLZ, DNM1,
DNM1L, DNM2, DNM3, DNMBP, DNMT1, DNMT3A, DNMT3B, DNMT3L, DNPEP, DNPH1, DNTTIP1, DNTTIP2, DOC2A, DOC2B, DOCK1, DOCK10, DOCK11, DOCK2, DOCK3, DOCK4, DOCK5, DOCK6, DOCK7, DOCK8, DOCK9,
DOHH, DOK1, DOK2, DOK3, DOK4, DOK5, DOK7, DOLK, DOLPP1, DONSON, DOP1A, DOP1B, DORIP1, DOT1L, DPAGT1, DPCD, DPEP1, DPEP2, DPEP3, DPF1, DPF2, DPF3, DPH1, DPH2, DPH3,
DPH5, DPH6, DPH7, DPM1, DPM2, DPM3, DPP10, DPP3, DPP4, DPP6, DPP7, DPP8, DPP9, DPPA2, DPPA4, DPY19L1, DPY19L2, DPY19L3, DPY19L4, DPY30, DPYD, DPYS, DPYSL2, DPYSL3, DPYSL4,
DPYSL5, DQX1, DR1, DRAM1, DRAM2, DRAP1, DRAXIN, DRC1, DRC10, DRC11L, DRC3, DRC4, DRC5, DRC7, DRC8, DRC9, DRD1, DRD2, DRD3, DRD4, DRG1, DRG2, DRGX, DROSHA, DSC2,
DSC3, DSCAM, DSCAML1, DSCC1, DSCR4, DSCR8, DSE, DSEL, DSG2, DSN1, DSP, DST, DSTN, DSTYK, DTD1, DTD2, DTL, DTNA, DTNB, DTNBP1, DTWD1, DTWD2, DTX1, DTX2, DTX3,
DTX3L, DTX4, DTYMK, DUOX1, DUOX2, DUOXA1, DUS1L, DUS2, DUS3L, DUS4L, DUSP1, DUSP10, DUSP11, DUSP12, DUSP13B, DUSP14, DUSP15, DUSP16, DUSP18, DUSP19, DUSP2, DUSP22, DUSP23, DUSP26, DUSP28,
DUSP3, DUSP4, DUSP5, DUSP6, DUSP7, DUSP8, DUSP9, DUT, DVL1, DVL2, DVL3, DXO, DYDC1, DYDC2, DYM, DYNC1H1, DYNC1I1, DYNC1I2, DYNC1LI1, DYNC1LI2, DYNC2H1, DYNC2I1, DYNC2I2, DYNC2LI1, DYNLL1,
DYNLL2, DYNLRB1, DYNLRB2, DYNLT1, DYNLT2, DYNLT2B, DYNLT3, DYNLT4, DYNLT5, DYRK1A, DYRK1B, DYRK2, DYRK3, DYRK4, DYSF, DZANK1, DZIP1, DZIP1L, DZIP3, E2F1, E2F2, E2F3, E2F4, E2F5, E2F6,
E2F7, E2F8, E4F1, EAF1, EAF2, EAPP, EARS2, EBAG9, EBF1, EBF2, EBF3, EBF4, EBI3, EBNA1BP2, EBP, EBPL, ECD, ECE1, ECE2, ECEL1, ECH1, ECHDC1, ECHDC2, ECHDC3, ECHS1,
ECI1, ECI2, ECPAS, ECRG4, ECSIT, ECT2, ECT2L, EDA, EDAR, EDARADD, EDC3, EDC4, EDDM13, EDEM1, EDEM2, EDEM3, EDF1, EDIL3, EDN1, EDN2, EDRF1, EEA1, EED, EEF1A1, EEF1A2,
EEF1AKMT1, EEF1AKMT2, EEF1AKMT3, EEF1AKMT4, EEF1AKMT4-ECE2, EEF1B2, EEF1D, EEF1E1, EEF1E1-BLOC1S5, EEF1G, EEF2, EEF2K, EEF2KMT, EEFSEC, EEIG1, EEIG2, EEPD1, EFCAB10, EFCAB11, EFCAB12, EFCAB13, EFCAB14, EFCAB5, EFCAB6, EFCAB7,
EFCAB8, EFCC1, EFEMP1, EFEMP2, EFHB, EFHC1, EFHD1, EFHD2, EFL1, EFNA1, EFNA2, EFNA3, EFNA4, EFNA5, EFNB1, EFNB2, EFR3A, EFR3B, EFS, EFTUD2, EGF, EGFL6, EGFL7, EGFL8, EGFLAM,
EGFR, EGLN1, EGLN2, EGLN3, EGR1, EGR2, EGR3, EGR4, EHBP1, EHBP1L1, EHD1, EHD2, EHD3, EHD4, EHF, EHHADH, EHMT1, EHMT2, EI24, EID1, EID2B, EID3, EIF1, EIF1AD, EIF1AX,
EIF1B, EIF2A, EIF2AK1, EIF2AK2, EIF2AK3, EIF2AK4, EIF2B1, EIF2B2, EIF2B3, EIF2B4, EIF2B5, EIF2D, EIF2S1, EIF2S2, EIF2S3, EIF2S3B, EIF3A, EIF3B, EIF3D, EIF3E, EIF3F, EIF3G, EIF3H, EIF3I, EIF3J,
EIF3K, EIF3L, EIF3M, EIF4A1, EIF4A2, EIF4A3, EIF4B, EIF4E, EIF4E1B, EIF4E2, EIF4E3, EIF4EBP1, EIF4EBP2, EIF4EBP3, EIF4ENIF1, EIF4G1, EIF4G2, EIF4G3, EIF4H, EIF5, EIF5A, EIF5A2, EIF5B, EIF6, EIPR1,
ELAC1, ELAC2, ELANE, ELAPOR1, ELAPOR2, ELAVL1, ELAVL2, ELAVL3, ELAVL4, ELF1, ELF2, ELF3, ELF4, ELF5, ELFN1, ELFN2, ELK1, ELK3, ELK4, ELL, ELL2, ELL3, ELMO1, ELMO2, ELMO3,
ELMOD1, ELMOD2, ELMOD3, ELN, ELOA, ELOA3DP, ELOB, ELOC, ELOF1, ELOVL1, ELOVL2, ELOVL3, ELOVL4, ELOVL5, ELOVL6, ELOVL7, ELP1, ELP2, ELP3, ELP4, ELP5, ELP6, ELSPBP1, EMB, EMC1,
EMC10, EMC2, EMC3, EMC4, EMC6, EMC7, EMC8, EMC9, EMD, EME1, EME2, EMG1, EMID1, EMILIN1, EMILIN2, EMILIN3, EML1, EML2, EML3, EML4, EML5, EML6, EMP1, EMP2, EMP3,
EMSY, EMX1, EMX2, EN1, EN2, ENAH, ENC1, ENDOD1, ENDOG, ENDOU, ENDOV, ENG, ENGASE, ENHO, ENKD1, ENKUR, ENO1, ENO2, ENO3, ENO4, ENOPH1, ENOSF1, ENOX1, ENOX2, ENPP1,
ENPP2, ENPP3, ENPP4, ENPP6, ENPP7, ENSA, ENTPD1, ENTPD2, ENTPD3, ENTPD4, ENTPD5, ENTPD6, ENTPD7, ENTPD8, ENTR1, ENTREP1, ENTREP2, ENTREP3, ENY2, EOGT, EOLA1, EOLA2, EOMES, EP300, EP400,
EP400P1, EPAS1, EPB41, EPB41L1, EPB41L2, EPB41L3, EPB41L4A, EPB41L4B, EPB41L5, EPB42, EPC1, EPC2, EPCAM, EPDR1, EPG5, EPGN, EPHA1, EPHA10, EPHA2, EPHA4, EPHA5, EPHA6, EPHA7, EPHB1, EPHB2,
EPHB3, EPHB4, EPHB6, EPHX1, EPHX2, EPHX3, EPM2A, EPM2AIP1, EPN1, EPN2, EPN3, EPO, EPOP, EPOR, EPPK1, EPRS1, EPS15, EPS15L1, EPS8, EPS8L1, EPS8L2, EPS8L3, EPSTI1, EPX, EQTN,
ERAL1, ERAP1, ERAP2, ERAS, ERBB2, ERBB3, ERBB4, ERBIN, ERC1, ERC2, ERCC1, ERCC2, ERCC3, ERCC4, ERCC5, ERCC6, ERCC6L, ERCC6L2, ERCC8, EREG, ERF, ERFE, ERG, ERG28, ERGIC1,
ERGIC2, ERGIC3, ERH, ERI1, ERI2, ERI3, ERICH1, ERICH4, ERICH6, ERLEC1, ERLIN1, ERLIN2, ERLN, ERMAP, ERMARD, ERMP1, ERN1, ERN2, ERO1A, ERO1B, ERP29, ERP44, ERRFI1, ERV3-1, ERVFRD-1,
ERVK3-1, ESAM, ESCO1, ESCO2, ESD, ESF1, ESPL1, ESPN, ESPNL, ESR1, ESR2, ESRP1, ESRP2, ESRRA, ESRRB, ESRRG, ESS2, ESYT1, ESYT2, ESYT3, ETAA1, ETF1, ETFA, ETFB, ETFBKMT,
ETFDH, ETFRF1, ETHE1, ETNK1, ETNK2, ETNPPL, ETS1, ETS2, ETV1, ETV2, ETV3, ETV4, ETV5, ETV6, ETV7, EVA1A, EVA1B, EVA1C, EVC, EVC2, EVI2A, EVI5, EVI5L, EVL, EVPL,
EVPLL, EVX1, EWSR1, EXD1, EXD2, EXD3, EXO1, EXO5, EXOC1, EXOC2, EXOC3, EXOC3L1, EXOC3L2, EXOC3L4, EXOC4, EXOC5, EXOC6, EXOC6B, EXOC7, EXOC8, EXOG, EXOSC1, EXOSC10, EXOSC2, EXOSC3,
EXOSC4, EXOSC5, EXOSC6, EXOSC7, EXOSC8, EXOSC9, EXPH5, EXT1, EXT2, EXTL1, EXTL2, EXTL3, EYA1, EYA2, EYA3, EYA4, EYS, EZH1, EZH2, EZR, F10, F11R, F12, F13A1, F2,
F2R, F2RL1, F2RL3, F3, F7, F8, FA2H, FAABTP, FAAH, FAAH2, FAAP100, FAAP20, FAAP24, FABP3, FABP5, FADD, FADS1, FADS2, FADS3, FADS6, FAF1, FAF2, FAH, FAHD1, FAHD2A,
FAHD2B, FAIM, FAIM2, FAM107A, FAM107B, FAM110A, FAM110B, FAM110C, FAM110D, FAM111A, FAM111B, FAM114A1, FAM114A2, FAM117A, FAM117B, FAM120A, FAM120A2P, FAM120AOS, FAM120B, FAM120C, FAM124A, FAM131A, FAM131B, FAM131C, FAM133A,
FAM133B, FAM135A, FAM135B, FAM13A, FAM13B, FAM13C, FAM149A, FAM149B1, FAM151B, FAM156A, FAM161A, FAM161B, FAM162A, FAM162B, FAM163A, FAM167A, FAM167B, FAM168A, FAM168B, FAM169A, FAM170A, FAM171A1, FAM171A2, FAM171B, FAM174A,
FAM174B, FAM174C, FAM177A1, FAM177B, FAM178B, FAM180B, FAM181A, FAM181B, FAM182B, FAM184A, FAM185A, FAM186A, FAM186B, FAM187A, FAM193A, FAM193B, FAM199X, FAM204A, FAM20A, FAM20B, FAM20C, FAM216A, FAM216B, FAM217A, FAM217B,
FAM218A, FAM219A, FAM219B, FAM220A, FAM221A, FAM221B, FAM222A, FAM222B, FAM227A, FAM227B, FAM228A, FAM228B, FAM229A, FAM229B, FAM234A, FAM234B, FAM237B, FAM240C, FAM241A, FAM241B, FAM24B, FAM32A, FAM3A, FAM3B, FAM3C,
FAM43A, FAM47B, FAM47C, FAM47E, FAM50A, FAM50B, FAM53A, FAM53B, FAM53C, FAM76A, FAM76B, FAM78A, FAM78B, FAM81A, FAM86B1, FAM86B2, FAM86C1P, FAM89A, FAM8A1, FAM90A1, FAM91A1, FAM9A, FAM9B, FAM9C, FAN1,
FANCA, FANCB, FANCC, FANCD2, FANCD2OS, FANCE, FANCG, FANCI, FANCL, FANCM, FANK1, FAR1, FAR2, FARP1, FARP2, FARS2, FARSA, FARSB, FAS, FASN, FASTK, FASTKD1, FASTKD2, FASTKD3, FASTKD4,
FASTKD5, FAT1, FAT2, FAT3, FAT4, FAU, FAXC, FAXDC2, FBF1, FBH1, FBL, FBLIM1, FBLN1, FBLN2, FBLN5, FBLN7, FBN1, FBN2, FBN3, FBP1, FBRS, FBRSL1, FBXL12, FBXL13, FBXL14,
FBXL15, FBXL16, FBXL17, FBXL18, FBXL19, FBXL2, FBXL20, FBXL22, FBXL3, FBXL4, FBXL5, FBXL6, FBXL7, FBXL8, FBXL9P, FBXO10, FBXO11, FBXO15, FBXO16, FBXO17, FBXO2, FBXO21, FBXO22, FBXO24, FBXO25,
FBXO27, FBXO28, FBXO3, FBXO30, FBXO31, FBXO32, FBXO33, FBXO34, FBXO36, FBXO38, FBXO39, FBXO4, FBXO41, FBXO42, FBXO43, FBXO44, FBXO45, FBXO46, FBXO47, FBXO48, FBXO5, FBXO6, FBXO7, FBXO8, FBXO9,
FBXW11, FBXW2, FBXW4, FBXW5, FBXW7, FBXW8, FBXW9, FCER2, FCF1, FCGR2A, FCGRT, FCHO1, FCHO2, FCHSD1, FCHSD2, FCMR, FCN2, FCRL4, FCRLB, FCSK, FDFT1, FDPS, FDX2, FDXACB1, FDXR,
FECH, FEM1A, FEM1B, FEM1C, FEN1, FER, FER1L5, FERMT1, FERMT2, FERMT3, FERRY3, FES, FEV, FEZ1, FEZ2, FEZF1, FFAR2, FFAR4, FGD1, FGD2, FGD3, FGD4, FGD5, FGD6, FGF1,
FGF10, FGF11, FGF12, FGF13, FGF14, FGF17, FGF18, FGF19, FGF2, FGF20, FGF21, FGF22, FGF3, FGF4, FGF5, FGF7, FGF8, FGF9, FGFBP2, FGFBP3, FGFR1, FGFR1OP2, FGFR2, FGFR3, FGFR4,
FGFRL1, FGGY, FGL1, FGR, FH, FHAD1, FHDC1, FHIP1A, FHIP1B, FHIP2A, FHIP2B, FHIT, FHL1, FHL2, FHL3, FHOD1, FHOD3, FIBCD1, FIBIN, FIBP, FICD, FIG4, FIGN, FIGNL1, FIGNL2,
FILIP1L, FIMP1, FIP1L1, FIRRM, FIS1, FITM2, FIZ1, FJX1, FKBP10, FKBP11, FKBP14, FKBP15, FKBP1A, FKBP1B, FKBP1C, FKBP2, FKBP3, FKBP4, FKBP5, FKBP7, FKBP8, FKBP9, FKBPL, FKRP, FKTN,
FLACC1, FLAD1, FLCN, FLI1, FLII, FLNA, FLNB, FLNC, FLOT1, FLOT2, FLRT2, FLRT3, FLT3, FLT3LG, FLT4, FLVCR1, FLVCR2, FLYWCH1, FLYWCH2, FMC1, FMN1, FMNL1, FMNL2, FMNL3, FMO1,
FMO3, FMO4, FMO5, FMR1, FN1, FN3K, FN3KRP, FNBP1, FNBP1L, FNBP4, FNDC1, FNDC10, FNDC11, FNDC3A, FNDC3B, FNDC4, FNDC5, FNDC7, FNIP1, FNIP2, FNTA, FNTB, FOCAD, FOLH1, FOLR1,
FOLR2, FOLR3, FOS, FOSB, FOSL1, FOSL2, FOXA1, FOXA3, FOXB1, FOXB2, FOXC1, FOXC2, FOXD1, FOXD3, FOXD4, FOXD4L5, FOXF1, FOXF2, FOXH1, FOXI1, FOXI2, FOXJ1, FOXJ2, FOXJ3, FOXK1,
FOXK2, FOXL1, FOXL2, FOXL2NB, FOXL3, FOXM1, FOXN1, FOXN2, FOXN3, FOXN4, FOXO1, FOXO3, FOXO4, FOXO6, FOXP1, FOXP2, FOXP3, FOXP4, FOXQ1, FOXRED1, FOXRED2, FOXS1, FPGS, FPGT, FRA10AC1,
FRAS1, FRAT1, FRAT2, FREM3, FREY1, FRG1, FRMD3, FRMD4A, FRMD4B, FRMD5, FRMD6, FRMD7, FRMD8, FRMPD1, FRMPD2, FRMPD4, FRRS1, FRS2, FRS3, FRY, FRYL, FRZB, FSAF1, FSBP, FSCN1,
FSCN2, FSD1, FSD1L, FSIP1, FSIP2, FST, FSTL1, FSTL3, FSTL4, FTCD, FTCDNL1, FTH1, FTL, FTMT, FTO, FTSJ1, FTSJ3, FUBP1, FUBP3, FUCA1, FUCA2, FUNDC1, FUNDC2, FUOM, FURIN,
FUS, FUT1, FUT3, FUT4, FUT6, FUT8, FUT9, FUZ, FXN, FXR1, FXR2, FXYD1, FXYD2, FXYD3, FXYD4, FXYD5, FXYD6, FXYD7, FYB1, FYB2, FYCO1, FYN, FYRD1, FYTTD1, FZD1,
FZD10, FZD2, FZD3, FZD4, FZD5, FZD6, FZD7, FZD8, FZD9, FZR1, G0S2, G2E3, G3BP1, G3BP2, G6PC3, G6PD, GAA, GAB1, GAB2, GAB3, GAB4, GABARAP, GABARAPL1, GABARAPL2, GABBR1,
GABBR2, GABPA, GABPB1, GABPB2, GABRA2, GABRA4, GABRA5, GABRA6, GABRB1, GABRB2, GABRB3, GABRD, GABRE, GABRP, GABRR1, GAD1, GAD2, GADD45A, GADD45B, GADD45G, GADD45GIP1, GADL1, GAK, GAL, GAL3ST1,
GAL3ST2, GAL3ST3, GAL3ST4, GALC, GALE, GALK1, GALK2, GALM, GALNS, GALNT1, GALNT10, GALNT11, GALNT12, GALNT13, GALNT14, GALNT15, GALNT16, GALNT17, GALNT18, GALNT2, GALNT3, GALNT4, GALNT6, GALNT7, GALNT8,
GALNT9, GALNTL5, GALNTL6, GALR2, GALT, GAMT, GAN, GANAB, GANC, GAP43, GAPDH, GAPDHS, GAPT, GAPVD1, GAR1, GAREM1, GAREM2, GARIN1B, GARIN5A, GARIN5B, GARNL3, GARRE1, GARS1, GART, GAS1,
GAS2, GAS2L1, GAS2L2, GAS2L3, GAS6, GAS7, GASK1A, GASK1B, GATA1, GATA2, GATA3, GATA4, GATA5, GATA6, GATAD2A, GATAD2B, GATB, GATC, GATD1, GATD3, GATD3B, GATM, GBA1, GBA2, GBF1,
GBGT1, GBP1, GBP5, GBX1, GBX2, GCA, GCAT, GCC1, GCC2, GCDH, GCFC2, GCGR, GCH1, GCHFR, GCK, GCLC, GCLM, GCM2, GCN1, GCNA, GCNT1, GCNT2, GCNT3, GCSAM, GCSAML,
GCSH, GDA, GDAP1, GDAP1L1, GDAP2, GDE1, GDF1, GDF10, GDF11, GDF15, GDF3, GDF5, GDF6, GDF9, GDI1, GDI2, GDNF, GDPD1, GDPD2, GDPD3, GDPD4, GDPD5, GDPGP1, GEM, GEMIN2,
GEMIN4, GEMIN5, GEMIN6, GEMIN7, GEMIN8, GEN1, GET1, GET3, GET4, GFAP, GFER, GFI1, GFI1B, GFM1, GFM2, GFOD1, GFOD2, GFPT1, GFPT2, GFRA1, GFRA2, GFUS, GFY, GGA1, GGA2,
GGA3, GGACT, GGCT, GGCX, GGH, GGN, GGNBP2, GGPS1, GGT1, GGT5, GGT6, GGT7, GH1, GHDC, GHITM, GHR, GHRHR, GHRL, GHSR, GID4, GID8, GIGYF1, GIGYF2, GIMAP2, GIMAP6,
GIN1, GINM1, GINS1, GINS2, GINS3, GINS4, GIP, GIPC1, GIPC2, GIPC3, GIPR, GIT1, GIT2, GJA3, GJA5, GJB1, GJB2, GJB3, GJB5, GJB6, GJB7, GJC1, GJC2, GJC3, GJD2,
GK, GK5, GKAP1, GLA, GLB1, GLB1L, GLB1L2, GLB1L3, GLCCI1, GLCE, GLDC, GLDN, GLE1, GLG1, GLI1, GLI2, GLI3, GLI4, GLIPR1, GLIPR1L1, GLIPR1L2, GLIPR2, GLIS1, GLIS3, GLMN,
GLMP, GLO1, GLOD4, GLOD5, GLP2R, GLRA1, GLRA3, GLRB, GLRX, GLRX2, GLRX3, GLRX5, GLS, GLS2, GLT8D1, GLT8D2, GLTP, GLTPD2, GLUD1, GLUL, GLYATL1, GLYATL2, GLYCTK, GLYR1, GM2A,
GMCL1, GMDS, GMEB1, GMEB2, GMFB, GMFG, GMIP, GML, GMNC, GMNN, GMPPA, GMPPB, GMPR, GMPR2, GMPS, GNA11, GNA12, GNA13, GNA14, GNA15, GNAI1, GNAI2, GNAI3, GNAL, GNAO1,
GNAQ, GNAS, GNAT1, GNAT2, GNAZ, GNB1, GNB1L, GNB2, GNB3, GNB4, GNB5, GNE, GNG10, GNG11, GNG12, GNG13, GNG2, GNG3, GNG4, GNG5, GNG7, GNGT1, GNGT2, GNL1, GNL2,
GNL3, GNL3L, GNLY, GNMT, GNPAT, GNPDA1, GNPDA2, GNPNAT1, GNPTAB, GNPTG, GNS, GOLGA1, GOLGA2, GOLGA3, GOLGA4, GOLGA5, GOLGA6L2, GOLGA7, GOLGA7B, GOLGA8A, GOLGA8B, GOLGA8N, GOLGB1, GOLIM4, GOLM1,
GOLM2, GOLPH3, GOLPH3L, GOLT1A, GOLT1B, GON4L, GON7, GOPC, GORAB, GORASP1, GORASP2, GOSR1, GOSR2, GOT1, GOT2, GP2, GP5, GP9, GPAA1, GPALPP1, GPAM, GPANK1, GPAT3, GPAT4, GPATCH1,
GPATCH11, GPATCH2, GPATCH2L, GPATCH3, GPATCH4, GPATCH8, GPBP1, GPBP1L1, GPC1, GPC2, GPC4, GPC5, GPCPD1, GPD1, GPD1L, GPD2, GPER1, GPHA2, GPHN, GPHRA, GPHRB, GPI, GPIHBP1, GPKOW, GPLD1,
GPM6A, GPM6B, GPN1, GPN2, GPN3, GPNMB, GPR101, GPR107, GPR108, GPR132, GPR135, GPR137, GPR137B, GPR137C, GPR143, GPR146, GPR149, GPR153, GPR155, GPR156, GPR157, GPR158, GPR160, GPR161, GPR162,
GPR17, GPR173, GPR176, GPR18, GPR180, GPR183, GPR19, GPR20, GPR21, GPR25, GPR26, GPR27, GPR3, GPR34, GPR35, GPR37, GPR37L1, GPR39, GPR4, GPR45, GPR6, GPR61, GPR62, GPR63, GPR65,
GPR68, GPR75, GPR78, GPR83, GPR84, GPR85, GPRASP1, GPRC5A, GPRC5B, GPRC5C, GPRIN1, GPRIN2, GPS1, GPS2, GPSM1, GPSM2, GPSM3, GPT, GPT2, GPX1, GPX3, GPX4, GPX7, GPX8, GRAMD1A,
GRAMD1B, GRAMD1C, GRAMD2A, GRAMD2B, GRAMD4, GRAP2, GRB10, GRB14, GRB2, GRB7, GREB1, GREB1L, GREM1, GREM2, GREP1, GRHL1, GRHL2, GRHL3, GRHPR, GRIA2, GRIA4, GRID1, GRID2IP, GRIFIN, GRIK3,
GRIK4, GRIK5, GRIN1, GRIN2A, GRIN2C, GRIN2D, GRIN3A, GRINA, GRIP1, GRIP2, GRIPAP1, GRK1, GRK2, GRK3, GRK4, GRK5, GRK6, GRM1, GRM2, GRM4, GRM5, GRM6, GRM7, GRM8, GRN,
GRPEL1, GRPEL2, GRPR, GRSF1, GRTP1, GRWD1, GSAP, GSC2, GSDMA, GSDMC, GSDMD, GSDME, GSE1, GSG1L, GSG1L2, GSK3A, GSK3B, GSKIP, GSN, GSPT1, GSPT2, GSR, GSS, GSTA4, GSTCD,
GSTK1, GSTM1, GSTM2, GSTM3, GSTM4, GSTM5, GSTO1, GSTO2, GSTP1, GSTT4, GSTZ1, GSX1, GSX2, GTF2A1, GTF2A1L, GTF2A2, GTF2B, GTF2E1, GTF2E2, GTF2F1, GTF2F2, GTF2H1, GTF2H2C, GTF2H3, GTF2H4,
GTF2H5, GTF2I, GTF2IRD1, GTF2IRD2, GTF2IRD2B, GTF3A, GTF3C1, GTF3C2, GTF3C3, GTF3C4, GTF3C5, GTF3C6, GTPBP1, GTPBP10, GTPBP2, GTPBP3, GTPBP4, GTPBP6, GTPBP8, GTSE1, GTSF1, GUCA1A, GUCA2A, GUCD1, GUCY1A2,
GUCY1B1, GUCY2D, GUF1, GUK1, GULP1, GUSB, GVQW1, GVQW3, GXYLT1, GXYLT2, GYG1, GYG2, GYPC, GYS1, GZF1, GZMM, H1-0, H1-1, H1-10, H1-2, H1-3, H1-4, H1-5, H1-8, H2AC11,
H2AC12, H2AC14, H2AC18, H2AC20, H2AC21, H2AC25, H2AC4, H2AC6, H2AC7, H2AJ, H2AX, H2AZ1, H2AZ2, H2BC11, H2BC12, H2BC13, H2BC14, H2BC15, H2BC17, H2BC18, H2BC21, H2BC26, H2BC3, H2BC4, H2BC5,
H2BC9, H3-3A, H3-4, H3-5, H3C1, H3C15, H4C1, H6PD, HAAO, HABP2, HABP4, HACD1, HACD2, HACD3, HACD4, HACE1, HACL1, HACL2, HADH, HADHA, HADHB, HAGH, HAGHL, HAL, HAMP,
HAND1, HAND2, HAO2, HAP1, HAPLN1, HAPLN2, HAPLN3, HAPLN4, HAPSTR1, HARBI1, HARS1, HARS2, HAS1, HAS2, HAS3, HASPIN, HAT1, HAUS1, HAUS2, HAUS3, HAUS4, HAUS5, HAUS6, HAUS7, HAUS8,
HAVCR2, HAX1, HBA1, HBD, HBE1, HBEGF, HBG2, HBM, HBP1, HBS1L, HCAR1, HCCS, HCFC1, HCFC1R1, HCFC2, HCK, HCLS1, HCN1, HCN2, HCN3, HCN4, HCRTR1, HDAC1, HDAC10, HDAC11,
HDAC2, HDAC3, HDAC4, HDAC5, HDAC6, HDAC7, HDAC8, HDAC9, HDC, HDDC2, HDDC3, HDGF, HDGFL1, HDGFL2, HDGFL3, HDHD2, HDHD3, HDHD5, HDIP1, HDLBP, HEATR1, HEATR3, HEATR5A, HEATR5B, HEATR6,
HEBP1, HEBP2, HECA, HECTD1, HECTD2, HECTD3, HECTD4, HECW1, HECW2, HEG1, HELB, HELLS, HELQ, HELT, HELZ, HELZ2, HEMK1, HEMK2, HENMT1, HEPHL1, HERC1, HERC2, HERC3, HERC4, HERC5,
HERC6, HERPUD1, HERPUD2, HES1, HES2, HES4, HES5, HES6, HES7, HEXA, HEXB, HEXD, HEXIM1, HEXIM2, HEY1, HEY2, HEYL, HFE, HFM1, HGD, HGF, HGFAC, HGH1, HGS, HGSNAT,
HHAT, HHATL, HHEX, HHIP, HHLA1, HHLA2, HIBADH, HIBCH, HIC1, HIC2, HID1, HIF1A, HIF1AN, HIF3A, HIGD1A, HIGD1B, HIGD2A, HIGD2B, HIKESHI, HILPDA, HINFP, HINT1, HINT2, HINT3, HIP1,
HIP1R, HIPK1, HIPK2, HIPK3, HIRA, HIRIP3, HIVEP1, HIVEP2, HIVEP3, HJURP, HJV, HK1, HK2, HK3, HKDC1, HLA-A, HLA-B, HLA-C, HLA-DMA, HLA-DOA, HLA-DPA1, HLA-F, HLCS, HLF, HLTF,
HLX, HM13, HMBOX1, HMBS, HMCES, HMCN1, HMCN2, HMG20A, HMG20B, HMGA1, HMGA2, HMGB1, HMGB2, HMGB3, HMGCL, HMGCLL1, HMGCR, HMGCS1, HMGCS2, HMGN1, HMGN2, HMGN3, HMGN4, HMGN5, HMGXB3,
HMGXB4, HMMR, HMOX1, HMOX2, HMSD, HMX1, HMX2, HMX3, HNF1A, HNF4A, HNF4G, HNMT, HNRNPA0, HNRNPA1, HNRNPA2B1, HNRNPA3, HNRNPAB, HNRNPC, HNRNPD, HNRNPDL, HNRNPF, HNRNPH1, HNRNPH2, HNRNPH3, HNRNPK,
HNRNPL, HNRNPLL, HNRNPM, HNRNPR, HNRNPU, HNRNPUL1, HNRNPUL2, HNRNPUL2-BSCL2, HOGA1, HOMER1, HOMER2, HOMER3, HOMEZ, HOOK1, HOOK2, HOOK3, HORMAD1, HORMAD2, HOXA1, HOXA10, HOXA11, HOXA13, HOXA3, HOXA4, HOXA5,
HOXA6, HOXA7, HOXA9, HOXB2, HOXB3, HOXB4, HOXB5, HOXB6, HOXB7, HOXB8, HOXB9, HOXC10, HOXC12, HOXC13, HOXC4, HOXC5, HOXC6, HOXC8, HOXC9, HOXD1, HOXD10, HOXD11, HOXD13, HOXD3, HOXD8,
HOXD9, HP1BP3, HPCA, HPCAL1, HPCAL4, HPD, HPDL, HPF1, HPGD, HPGDS, HPN, HPRT1, HPS1, HPS3, HPS4, HPS5, HPS6, HPSE, HPSE2, HR, HRAS, HRCT1, HRH1, HRH3, HRK,
HROB, HS1BP3, HS2ST1, HS3ST1, HS3ST2, HS3ST3B1, HS3ST5, HS3ST6, HS6ST1, HS6ST3, HSBP1, HSBP1L1, HSCB, HSD11B1L, HSD11B2, HSD17B1, HSD17B10, HSD17B11, HSD17B12, HSD17B14, HSD17B4, HSD17B6, HSD17B7, HSD17B8, HSD3B2,
HSD3B7, HSDL1, HSDL2, HSF1, HSF2, HSF2BP, HSF4, HSF5, HSH2D, HSP90AA1, HSP90AB1, HSP90B1, HSPA12A, HSPA13, HSPA14, HSPA1A, HSPA1B, HSPA1L, HSPA2, HSPA4, HSPA4L, HSPA5, HSPA6, HSPA8, HSPA9,
HSPB1, HSPB2, HSPB2-C11orf52, HSPB3, HSPB6, HSPB7, HSPB8, HSPB9, HSPBAP1, HSPBP1, HSPD1, HSPE1, HSPE1-MOB4, HSPG2, HSPH1, HTATIP2, HTATSF1, HTD2, HTR1A, HTR1B, HTR1D, HTR3A, HTR3D, HTR4, HTR5A,
HTR6, HTR7, HTRA1, HTRA2, HTRA4, HTT, HUNK, HUS1, HUS1B, HUWE1, HVCN1, HYAL1, HYAL2, HYAL3, HYCC1, HYCC2, HYI, HYKK, HYLS1, HYOU1, HYPK, IAH1, IAPP, IARS1, IBA57,
IBTK, ICA1, ICA1L, ICAM1, ICAM2, ICAM3, ICAM4, ICAM5, ICE1, ICE2, ICMT, ID1, ID2, ID3, IDE, IDH1, IDH2, IDH3A, IDH3B, IDH3G, IDI1, IDNK, IDO1, IDS, IDUA,
IER2, IER3, IER3IP1, IER5, IER5L, IFFO1, IFFO2, IFI16, IFI27, IFI27L1, IFI27L2, IFI30, IFI35, IFI6, IFIH1, IFIT1, IFIT2, IFIT3, IFIT5, IFITM1, IFITM10, IFITM2, IFITM3, IFITM5, IFNAR1,
IFNAR2, IFNGR1, IFNGR2, IFNLR1, IFRD1, IFRD2, IFT122, IFT140, IFT172, IFT20, IFT22, IFT25, IFT27, IFT38, IFT43, IFT46, IFT52, IFT54, IFT56, IFT57, IFT70A, IFT70B, IFT74, IFT80, IFT81,
IFT88, IFTAP, IGBP1, IGDCC3, IGDCC4, IGF1R, IGF2, IGF2BP1, IGF2BP2, IGF2BP3, IGF2R, IGFALS, IGFBP1, IGFBP3, IGFBP4, IGFBP5, IGFBP6, IGFBP7, IGFBPL1, IGFL4, IGFLR1, IGFN1, IGHD1-1, IGHG3, IGHG4,
IGHJ1, IGHJ2, IGHJ3, IGHJ4, IGHJ5, IGHMBP2, IGHV1-24, IGIP, IGKV2D-40, IGKV6D-41, IGLJ6, IGLL1, IGLV1-36, IGLV1-47, IGLV1-51, IGLV11-55, IGLV2-11, IGLV3-16, IGLV3-19, IGLV3-21, IGLV3-9, IGLV6-57, IGLV9-49, IGSF1, IGSF11,
IGSF21, IGSF22, IGSF3, IGSF8, IGSF9, IHO1, IK, IKBIP, IKBKB, IKBKE, IKBKG, IKZF1, IKZF2, IKZF3, IKZF4, IKZF5, IL10RA, IL10RB, IL11, IL11RA, IL12A, IL12B, IL12RB1, IL12RB2, IL13RA1,
IL15, IL15RA, IL16, IL17A, IL17B, IL17C, IL17D, IL17RA, IL17RB, IL17RC, IL17RD, IL17RE, IL17REL, IL18, IL18BP, IL18R1, IL19, IL1A, IL1B, IL1R1, IL1RAP, IL1RN, IL20, IL20RA, IL20RB,
IL21R, IL22RA1, IL22RA2, IL23A, IL26, IL27RA, IL2RA, IL2RB, IL2RG, IL32, IL33R, IL34, IL36R, IL3RA, IL40, IL4I1, IL4R, IL5, IL5RA, IL6, IL6R, IL6ST, IL7R, ILDR2, ILF2,
ILF3, ILK, ILKAP, ILRUN, IMMP1L, IMMP2L, IMMT, IMP3, IMP4, IMPA1, IMPA2, IMPACT, IMPDH1, IMPDH2, IMPG1, INA, INAFM1, INAFM2, INAVA, INCA1, INCENP, INF2, ING1, ING2, ING3,
ING4, ING5, INHA, INHBA, INHBB, INHBE, INIP, INKA1, INKA2, INMT, INMT-MINDY4, INO80, INO80B, INO80B-WBP1, INO80C, INO80D, INO80E, INPP1, INPP4A, INPP4B, INPP5A, INPP5B, INPP5D, INPP5E, INPP5F,
INPP5J, INPP5K, INPPL1, INSC, INSIG1, INSIG2, INSL4, INSL6, INSM2, INSR, INSRR, INSYN1, INSYN2A, INSYN2B, INTS1, INTS10, INTS11, INTS12, INTS13, INTS14, INTS15, INTS2, INTS3, INTS4, INTS5,
INTS6, INTS6L, INTS7, INTS8, INTS9, INTU, INVS, IP6K1, IP6K2, IP6K3, IPCEF1, IPMK, IPO11, IPO13, IPO4, IPO5, IPO7, IPO8, IPO9, IPPK, IQANK1, IQCB1, IQCC, IQCE, IQCH,
IQCK, IQCN, IQGAP1, IQGAP2, IQGAP3, IQSEC1, IQSEC2, IQSEC3, IQUB, IRAG1, IRAG2, IRAK1, IRAK1BP1, IRAK2, IRAK3, IRAK4, IREB2, IRF1, IRF2, IRF2BP1, IRF2BP2, IRF2BPL, IRF3, IRF4, IRF5
